Organism: Mus musculus
Source: Gene Ontology annotations
Aspect: molecular function
Evidence codes: IBA biological aspect of ancestor; IDA direct assay; IEA electronic annotation; ISO sequence orthology; ISS sequence or structural similarity

Genes annotated directly (2):
- Ctps1: enables, IDA PMID:7694793; IEA; ISS; IBA; 1 more
- Ctps2: enables, IEA; ISS; IBA; ISO

GO term: CTP synthase activity
Catalysis of the reaction: ATP + UTP + glutamine + H20= ADP + phosphate + CTP + glutamate.
Identifier: GO:0003883
Parent terms: is a ligase activity, forming carbon-nitrogen bonds
